transferase activity transferring glycosyl groups
Mus musculus, miEAA, miRPathDB GO Molecular function mature

microRNAs (1):
mmu-miR-1960
